Organism: Aspergillus nidulans FGSC A4
Source: Gene Ontology annotations
Aspect: cellular component
Evidence codes: IBA biological aspect of ancestor; IEA electronic annotation

Genes annotated directly: part of, IBA; IEA (11):
ANIA_00476 ANIA_01348 ANIA_01636 ANIA_02057 ANIA_03595 ANIA_03649 ANIA_06146 ANIA_06302 ANIA_06376 ANIA_08794 ANIA_09469

Genes annotated directly: part of, IBA (19):
- ANIA_00116
- ANIA_00123
- ANIA_01095
- ANIA_01393 (bL32 family ribosomal protein)
- ANIA_01770
- ANIA_01970
- ANIA_02268
- ANIA_02906
- ANIA_02949
- ANIA_03458
- ANIA_03635
- ANIA_04308
- ANIA_06843
- ANIA_06904
- ANIA_08225
- ANIA_08256
- ANIA_10922
- ANIA_11230
- mrpl4

GO term: mitochondrial large ribosomal subunit
The larger of the two subunits of a mitochondrial ribosome. Two sites on the ribosomal large subunit are involved in translation: the aminoacyl site (A site) and peptidyl site (P site).
Identifier: GO:0005762
Parent terms: is a organellar large ribosomal subunit; is a mitochondrial protein-containing complex; part of mitochondrial ribosome
